Disease: Li-Fraumeni syndrome
Species: Mus musculus
Database: Alliance of Genome Resources disease annotations
Description: A syndrome characterized by autosomal dominant inheritance of increased risk of developing several types of cancer, including breast cancer, osteosarcomata and soft tissue sarcomata.
Identifier: DOID:3012
Synonyms: LFS; Li-Fraumeni familiar cancer susceptibility syndrome; sarcoma, breast, leukaemia and adrenal gland syndrome; sarcoma, breast, leukemia, and adrenal gland (SBLA) syndrome; sarcoma family syndrome of Li and Fraumeni; SBLA syndrome
Parent terms: is a autosomal dominant disease; is a Hereditary Neoplastic Syndromes; is a DNA Repair-Deficiency Disorders
Child terms with annotated genes: Li-Fraumeni syndrome 1 (1); Li-Fraumeni syndrome 2 (1)
Evidence codes: IEA electronic annotation

Associated genes (1):
- Trp53 (transformation related protein 53): implicated via orthology, IEA based on TP53 (Hsa), tp53 (Dre)

Further genes annotated to more specific terms (1):
Chek2
